Disease: metabolic dysfunction and alcohol associated liver disease
Species: Saccharomyces cerevisiae S288C
Database: Alliance of Genome Resources disease annotations
Description: A steatotic liver disease characterized by at least one of five specified cardiometabolic risk factors and elevated alcohol consumption. This disease is distinguished from MASLD by increased alcohol consumption and from ALD by the evidence of one or more of the specified cardiometabolic risk factors. The five cardiometabolic risk factors are: (1) higher than normal body mass index or waist circumference; (2) higher than normal serum glucose or glycated hemoglobin level, or type 2 diabetes; (3) higher than normal blood pressure or hypertensive treatment; (4) higher than normal plasma triglycerides or lipid lowering treatment; and (5) lower than normal plasma high-density lipoprotein cholesterol.
Identifier: DOID:0070508
Synonyms: Alcoholic Fatty Liver; alcoholic steatohepatitis; metabolic dysfunction and alcohol related liver disease; MetALD
Parent terms: is a alcohol-associated liver disease; is a steatotic liver disease
Evidence codes: IEA electronic annotation

Associated genes (15):
- ALD3 (aldehyde dehydrogenase (NAD(+)) ALD3): implicated via orthology, IEA based on Aldh2 (Rno); IEA based on ALDH2 (Hsa)
- ALD4 (aldehyde dehydrogenase (NADP(+)) ALD4): implicated via orthology, IEA based on Aldh2 (Rno); IEA based on ALDH2 (Hsa)
- SOD2 (superoxide dismutase SOD2): marker via orthology, IEA based on Sod2 (Rno)
- ALD5 (aldehyde dehydrogenase (NAD(P)(+)) ALD5): implicated via orthology, IEA based on ALDH2 (Hsa)
- HMS1 (Hms1p): marker via orthology, IEA based on Srebf2 (Rno)
- TYE7 (Tye7p): marker via orthology, IEA based on Srebf1 (Rno), Srebf2 (Rno)
- HMG2 (hydroxymethylglutaryl-CoA reductase (NADPH) HMG2): marker via orthology, IEA based on Hmgcr (Rno)
- PEP4 (proteinase A): marker via orthology, IEA based on Ren (Rno)
- ALD6 (aldehyde dehydrogenase (NADP(+)) ALD6): implicated via orthology, IEA based on ALDH2 (Hsa); IEA based on Aldh2 (Rno)
- HMG1 (hydroxymethylglutaryl-CoA reductase (NADPH) HMG1): marker via orthology, IEA based on Hmgcr (Rno)
- OPI3 (bifunctional phosphatidyl-N-methylethanolamine N-methyltransferase/phosphatidyl-N-dimethylethanolamine N-methyltransferase): marker via orthology, IEA based on Pemt (Rno)
- IZH3 (Izh3p): marker via orthology, IEA based on Adipor2 (Rno)
- IZH1 (PAQR-type receptor): marker via orthology, IEA based on Adipor2 (Rno)
- MHT1 (S-adenosylmethionine-homocysteine S-methyltransferase MHT1): marker via orthology, IEA based on Bhmt (Rno)
- ALD2 (aldehyde dehydrogenase (NAD(+)) ALD2): implicated via orthology, IEA based on Aldh2 (Rno); IEA based on ALDH2 (Hsa)
